# branched-chain amino acid catabolic process

Organism: Homo sapiens
Source: miEAA, miRPathDB GO Biological process mature

microRNAs (1):
- hsa-miR-9-5p
